Organism: Homo sapiens
Source: Probes & Drugs

Targets (16):
- GABRA1 (gamma-aminobutyric acid type A receptor subunit alpha1): biochemical pActivity 7.07
- GABRA2 (gamma-aminobutyric acid type A receptor subunit alpha2): biochemical pActivity 7.07
- GABRA3 (gamma-aminobutyric acid type A receptor subunit alpha3): biochemical pActivity 7.07
- GABRA4 (gamma-aminobutyric acid type A receptor subunit alpha4): biochemical pActivity 7.07
- GABRA5 (gamma-aminobutyric acid type A receptor subunit alpha5): biochemical pActivity 7.07
- GABRA6 (gamma-aminobutyric acid type A receptor subunit alpha6): biochemical pActivity 7.07
- GABRB1 (gamma-aminobutyric acid type A receptor subunit beta1): biochemical pActivity 7.07
- GABRB2 (gamma-aminobutyric acid type A receptor subunit beta2): biochemical pActivity 7.07
- GABRB3 (gamma-aminobutyric acid type A receptor subunit beta3): biochemical pActivity 7.07
- GABRD (gamma-aminobutyric acid type A receptor subunit delta): biochemical pActivity 7.07
- GABRE (gamma-aminobutyric acid type A receptor subunit epsilon): biochemical pActivity 7.07
- GABRG1 (gamma-aminobutyric acid type A receptor subunit gamma1): biochemical pActivity 7.07
- GABRG2 (gamma-aminobutyric acid type A receptor subunit gamma2): biochemical pActivity 7.07
- GABRG3 (gamma-aminobutyric acid type A receptor subunit gamma3): biochemical pActivity 7.07
- GABRP (gamma-aminobutyric acid type A receptor subunit pi): biochemical pActivity 7.07
- GABRQ (gamma-aminobutyric acid type A receptor subunit theta): biochemical pActivity 7.07

Compound: PD181070
